GO term: positive regulation of tumor necrosis factor-mediated signaling pathway
Species: Xenopus tropicalis
Database: Gene Ontology annotations
Description: Any process that activates or increases the frequency, rate or extent of tumor necrosis factor-mediated signaling pathway.
Identifier: GO:1903265
Synonyms: positive regulation of tumor necrosis factor-mediated signalling pathway; up regulation of tumor necrosis factor-mediated signaling pathway; up regulation of tumor necrosis factor-mediated signalling pathway; up-regulation of tumor necrosis factor-mediated signaling pathway; up-regulation of tumor necrosis factor-mediated signalling pathway; upregulation of tumor necrosis factor-mediated signaling pathway
Parent terms: is a positive regulation of cytokine-mediated signaling pathway; is a regulation of tumor necrosis factor-mediated signaling pathway
Regulates: positively regulates tumor necrosis factor-mediated signaling pathway
Aspect: biological process
Evidence codes: IBA biological aspect of ancestor

Genes annotated directly (1):
- cpne1 (copine I): involved in, IBA
